Organism: Homo sapiens
Source: Harmonizome dataset Pathway Commons Protein-Protein Interactions
Set type: interacting protein
Association: protein-protein associations from low-throughput or high-throughput protein-protein interaction data
Measurement: association by data aggregation

Genes (142):
- ADRA1B (adrenoceptor alpha 1B)
- AGA (aspartylglucosaminidase)
- AHSG (alpha 2-HS glycoprotein)
- ALB (albumin)
- AMPD3 (adenosine monophosphate deaminase 3)
- AP1M1 (adaptor related protein complex 1 subunit mu 1)
- AP4E1 (adaptor related protein complex 4 subunit epsilon 1)
- APOA1 (apolipoprotein A1)
- APOA2 (apolipoprotein A2)
- APOA4 (apolipoprotein A4)
- APOC1 (apolipoprotein C1)
- APOC2 (apolipoprotein C2)
- APOC3 (apolipoprotein C3)
- APOE (apolipoprotein E)
- ATM (ATM serine/threonine kinase)
- C4A (complement C4A (Chido/Rodgers blood group))
- CABLES1 (Cdk5 and Abl enzyme substrate 1)
- CACNA1I (calcium voltage-gated channel subunit alpha1 I)
- CAMTA1 (calmodulin binding transcription activator 1)
- CDC45 (cell division cycle 45)
- CDCP1 (CUB domain containing protein 1)
- CEP44 (centrosomal protein 44)
- CFB (complement factor B)
- CFD (complement factor D)
- CFH (complement factor H)
- CHKB (choline kinase beta)
- CLCA2 (chloride channel accessory 2)
- CNOT1 (CCR4-NOT transcription complex subunit 1)
- CRB1 (crumbs cell polarity complex component 1)
- CROT (carnitine O-octanoyltransferase)
- CST3 (cystatin C)
- CTU1 (cytosolic thiouridylase subunit 1)
- DCD (dermcidin)
- DDB1 (damage specific DNA binding protein 1)
- DERL1 (derlin 1)
- DGKG (diacylglycerol kinase gamma)
- DICER1 (dicer 1, ribonuclease III)
- DMD (dystrophin)
- ELAVL1 (ELAV like RNA binding protein 1)
- ETF1 (eukaryotic translation termination factor 1)
- EXOC6 (exocyst complex component 6)
- F2 (coagulation factor II, thrombin)
- F7 (coagulation factor VII)
- FGA (fibrinogen alpha chain)
- FN1 (fibronectin 1)
- GABBR1 (gamma-aminobutyric acid type B receptor subunit 1)
- GARIN5B (golgi associated RAB2 interactor family member 5B)
- GCN1 (GCN1 activator of EIF2AK4)
- GFAP (glial fibrillary acidic protein)
- GJC2 (gap junction protein gamma 2)
- GLUD1 (glutamate dehydrogenase 1)
- GRAP2 (GRB2 related adaptor protein 2)
- GSN (gelsolin)
- HBA2 (hemoglobin subunit alpha 2)
- HNF1A (HNF1 homeobox A)
- HNF4A (hepatocyte nuclear factor 4 alpha)
- HP (haptoglobin)
- IGDCC4 (immunoglobulin superfamily DCC subclass member 4)
- IGHG1 (immunoglobulin heavy constant gamma 1 (G1m marker))
- IGKC (immunoglobulin kappa constant)
- ITGA2 (integrin subunit alpha 2)
- ITGB5 (integrin subunit beta 5)
- ITIH1 (inter-alpha-trypsin inhibitor heavy chain 1)
- JARID2 (jumonji and AT-rich interaction domain containing 2)
- KCNMA1 (potassium calcium-activated channel subfamily M alpha 1)
- KIAA0232 (KIAA0232)
- KLK3 (kallikrein related peptidase 3)
- KRT1 (keratin 1)
- KRT10 (keratin 10)
- KRT13 (keratin 13)
- KRT14 (keratin 14)
- KRT16 (keratin 16)
- KRT5 (keratin 5)
- KRT6A (keratin 6A)
- KRT6B (keratin 6B)
- KRT9 (keratin 9)
- LAT (linker for activation of T cells)
- LCN2 (lipocalin 2)
- LDB3 (LIM domain binding 3)
- MIA2 (MIA SH3 domain ER export factor 2)
- MOCS3 (molybdenum cofactor synthesis 3)
- MYL4 (myosin light chain 4)
- MYLK3 (myosin light chain kinase 3)
- NCOA3 (nuclear receptor coactivator 3)
- NLRC4 (NLR family CARD domain containing 4)
- NPHS1 (NPHS1 adhesion molecule, nephrin)
- NSUN2 (NOP2/Sun RNA methyltransferase 2)
- OBSL1 (obscurin like cytoskeletal adaptor 1)
- OGT (O-linked N-acetylglucosamine (GlcNAc) transferase)
- OR2T6 (olfactory receptor family 2 subfamily T member 6)
- OR3A2 (olfactory receptor family 3 subfamily A member 2)
- OR8D2 (olfactory receptor family 8 subfamily D member 2)
- PALB2 (partner and localizer of BRCA2)
- PCDH1 (protocadherin 1)
- PCED1B (PC-esterase domain containing 1B)
- PDE4B (phosphodiesterase 4B)
- PDZRN4 (PDZ domain containing ring finger 4)
- PEG3 (paternally expressed 3)
- PF4V1 (platelet factor 4 variant 1)
- PHC3 (polyhomeotic homolog 3)
- PLA2G4F (phospholipase A2 group IVF)
- PLAG1 (PLAG1 zinc finger)
- PPBP (pro-platelet basic protein)
- PRPF8 (pre-mRNA processing factor 8)
- PRSS3 (serine protease 3)
- PRSS3P2 (PRSS3 pseudogene 2)
- QTRT2 (queuine tRNA-ribosyltransferase accessory subunit 2)
- RANBP2 (RAN binding protein 2)
- RANBP3 (RAN binding protein 3)
- RESF1 (retroelement silencing factor 1)
- RLF (RLF zinc finger)
- RYR2 (ryanodine receptor 2)
- SACS (sacsin molecular chaperone)
- SCAF1 (SR-related CTD associated factor 1)
- SCN5A (sodium voltage-gated channel alpha subunit 5)
- SERPING1 (serpin family G member 1)
- SETX (senataxin)
- SGO2 (shugoshin 2)
- SH3BP5 (SH3 domain binding protein 5)
- SLA2 (Src like adaptor 2)
- SLC1A5 (solute carrier family 1 member 5)
- SLC25A13 (solute carrier family 25 member 13)
- SLC9A8 (solute carrier family 9 member A8)
- SORBS3 (sorbin and SH3 domain containing 3)
- SPAST (spastin)
- SPATA31A7 (SPATA31 subfamily A member 7)
- ST13 (ST13 Hsp70 interacting protein)
- TF (transferrin)
- THRAP3 (thyroid hormone receptor associated protein 3)
- TIAM1 (TIAM Rac1 associated GEF 1)
- TLN2 (talin 2)
- TP63 (tumor protein p63)
- TRAPPC11 (trafficking protein particle complex subunit 11)
- TSC22D1 (TSC22 domain family member 1)
- TTN (titin)
- TTPAL (alpha tocopherol transfer protein like)
- TTR (transthyretin)
- UPF1 (UPF1 RNA helicase and ATPase)
- URM1 (ubiquitin related modifier 1)
- USP47 (ubiquitin specific peptidase 47)
- ZNF232 (zinc finger protein 232)
- ZNF292 (zinc finger protein 292)

Gene list: HPX
hemopexin. This gene encodes a plasma glycoprotein that binds heme with high affinity. The encoded protein is an acute phase protein that transports heme from the plasma to the liver and may be involved in protecting cells from oxidative stress. [provided by RefSeq, Apr 2009] (NCBI Entrez Gene Database, 3263)
Link: http://www.ncbi.nlm.nih.gov/gene/3263
